Organism: Homo sapiens
Source: miEAA, GO Annotations indirect mature

microRNAs (169):
hsa-miR-130a-5p, hsa-miR-5583-3p, hsa-miR-4314, hsa-miR-3155b, hsa-miR-8089, hsa-miR-518f-5p, hsa-miR-6792-3p, hsa-miR-329-3p, hsa-miR-1291, hsa-miR-103a-2-5p, hsa-miR-6749-3p, hsa-miR-6821-3p, hsa-miR-6131, hsa-miR-193b-5p, hsa-miR-4701-5p, hsa-miR-6843-3p, hsa-miR-6872-3p, hsa-miR-30e-5p, hsa-miR-5580-3p, hsa-miR-7153-3p, hsa-miR-8067, hsa-miR-3976, hsa-miR-3914, hsa-miR-548ai, hsa-miR-652-3p,
hsa-miR-30a-5p, hsa-miR-186-5p, hsa-miR-6851-3p, hsa-miR-661, hsa-miR-5001-3p, hsa-miR-6718-5p, hsa-miR-16-5p, hsa-miR-520c-5p, hsa-miR-5195-3p, hsa-miR-6832-5p, hsa-miR-3064-5p, hsa-miR-183-3p, hsa-miR-3155a, hsa-miR-29a-5p, hsa-miR-3116, hsa-miR-379-5p, hsa-miR-6508-5p, hsa-miR-4735-5p, hsa-miR-5579-5p, hsa-miR-373-5p, hsa-miR-5688, hsa-miR-141-3p, hsa-miR-3187-3p, hsa-miR-518e-5p, hsa-miR-129-5p,
hsa-miR-6799-3p, hsa-miR-10a-5p, hsa-miR-6890-5p, hsa-miR-3529-5p, hsa-miR-603, hsa-miR-1279, hsa-miR-372-5p, hsa-miR-338-3p, hsa-miR-3611, hsa-miR-495-3p, hsa-miR-6791-3p, hsa-miR-1224-3p, hsa-miR-7976, hsa-miR-382-3p, hsa-miR-3180-5p, hsa-miR-4451, hsa-miR-548ag, hsa-miR-146b-3p, hsa-miR-335-5p, hsa-miR-1226-3p, hsa-miR-23c, hsa-miR-6855-5p, hsa-miR-6739-3p, hsa-miR-1913, hsa-miR-26b-5p,
hsa-miR-18a-3p, hsa-miR-4775, hsa-miR-519c-5p, hsa-miR-6080, hsa-miR-3606-5p, hsa-miR-4484, hsa-miR-874-3p, hsa-miR-483-5p, hsa-miR-17-3p, hsa-miR-4677-5p, hsa-miR-23a-3p, hsa-miR-6836-3p, hsa-miR-411-5p, hsa-let-7a-5p, hsa-miR-6829-3p, hsa-miR-3941, hsa-miR-590-3p, hsa-miR-7155-5p, hsa-miR-548s, hsa-miR-1303, hsa-miR-3974, hsa-miR-4790-3p, hsa-miR-526a-5p, hsa-miR-378a-5p, hsa-miR-4667-5p,
hsa-let-7c-5p, hsa-miR-6875-3p, hsa-miR-4691-5p, hsa-miR-1257, hsa-miR-1976, hsa-miR-1247-3p, hsa-miR-4435, hsa-miR-570-5p, hsa-miR-125a-5p, hsa-miR-371a-5p, hsa-miR-616-5p, hsa-miR-4778-3p, hsa-miR-199a-5p, hsa-miR-3149, hsa-miR-199b-5p, hsa-miR-3663-5p, hsa-miR-92a-3p, hsa-miR-3194-3p, hsa-miR-4753-5p, hsa-miR-23b-3p, hsa-miR-4273, hsa-miR-519b-5p, hsa-miR-6768-3p, hsa-miR-7156-5p, hsa-miR-6752-3p,
hsa-miR-222-5p, hsa-miR-6504-5p, hsa-miR-588, hsa-miR-150-5p, hsa-miR-3170, hsa-miR-377-3p, hsa-miR-30d-5p, hsa-miR-484, hsa-miR-6775-3p, hsa-miR-940, hsa-miR-324-3p, hsa-miR-203b-5p, hsa-miR-7113-3p, hsa-miR-637, hsa-miR-30b-5p, hsa-miR-1277-5p, hsa-miR-362-3p, hsa-miR-523-5p, hsa-miR-4460, hsa-miR-519a-5p, hsa-miR-9-3p, hsa-miR-100-3p, hsa-miR-4700-5p, hsa-miR-548an, hsa-miR-518d-5p,
hsa-miR-30c-5p, hsa-miR-548ba, hsa-miR-328-3p, hsa-miR-1825, hsa-miR-4650-3p, hsa-miR-6790-3p, hsa-miR-3173-5p, hsa-miR-545-5p, hsa-miR-4536-5p, hsa-miR-4279, hsa-miR-6778-3p, hsa-miR-145-5p, hsa-miR-371b-5p, hsa-miR-8485, hsa-miR-6756-3p, hsa-miR-6848-3p, hsa-miR-522-5p, hsa-miR-4777-5p, hsa-miR-633

microRNA set: mitochondrial ATP synthesis coupled electron transport (GO:0042775)
